coenzyme metabolic process (GO:0006732)
Caenorhabditis elegans, WormEnrichr library GO Biological Process AutoRIF

Set type: genes linked to the term through PubMed papers that mention both

Genes (38):
- aak-2 (5'-AMP-activated protein kinase catalytic subunit alpha-2)
- acer-1 (Acetyl-CoA hydrolase)
- acs-7 (Acyl-CoA synthetase 7)
- atfs-1 (Stress activated transcription factor atfs-1)
- atp-2 (ATP synthase subunit beta, mitochondrial)
- cblc-1 (MMACHC-like protein)
- ced-4 (Cell death protein 4)
- clk-1 (NADPH-dependent 3-demethoxyubiquinone 3-hydroxylase, mitochondrial)
- cra-1 (N-terminal acetyltransferase B complex subunit NAA25 homolog)
- CYTB (cytochrome b)
- daf-12 (Nuclear hormone receptor HR3;Nuclear hormone receptor family member daf-12)
- daf-16 (Forkhead box protein O)
- daf-2 (Insulin-like receptor subunit beta;Protein kinase domain-containing protein;receptor protein-tyrosine kinase)
- dhrs-4 (Dehydrogenase/reductase SDR family member 4)
- gas-1 (putative NADH dehydrogenase)
- gst-1 (Glutathione S-transferase P)
- gst-10 (Glutathione S-transferase P 10;glutathione transferase)
- hsp-16.2 (Heat shock protein hsp-16.2;SHSP domain-containing protein)
- isp-1 (Cytochrome b-c1 complex subunit Rieske, mitochondrial)
- K07C5.2 (NADP-dependent oxidoreductase domain-containing protein)
- mev-1 (Succinate dehydrogenase cytochrome b560 subunit, mitochondrial)
- mmaa-1 (Methylmalonic aciduria type A homolog, mitochondrial)
- mmab-1 (Corrinoid adenosyltransferase MMAB)
- mmcm-1 (putative methylmalonyl-CoA mutase, mitochondrial)
- mtrr-1 (Methionine synthase reductase)
- nduf-7 (putative NADH dehydrogenase)
- nuo-1 (NADH dehydrogenase)
- nuo-6 (NADH dehydrogenase)
- oxi-1 (Ubiquitin-protein ligase E3B)
- pha-4 (Defective pharyngeal development protein 4)
- pyr-1 (Glutamine-dependent carbamoyl-phosphate synthase)
- sdhb-1 (Succinate dehydrogenase)
- serr-1 (Serine racemase)
- sir-2.1 (NAD-dependent protein deacetylase sir-2.1)
- skn-1 (BZIP domain-containing protein;Protein skinhead-1)
- sod-3 (Superoxide dismutase)
- tir-1 (ADP-ribosyl cyclase/cyclic ADP-ribose hydrolase;NAD(+) hydrolase tir-1;Sterile alpha and TIR motif-containing protein 1)
- xnd-1 (X chromosome NonDisjunction factor)
